GO term: mitotic cytokinesis
Species: Caenorhabditis elegans
Database: Gene Ontology annotations
Description: A cell cycle process that results in the division of the cytoplasm of a cell after mitosis, resulting in the separation of the original cell into two daughter cells.
Identifier: GO:0000281
Synonyms: cytokinesis after mitosis
Parent terms: is a cytoskeleton-dependent cytokinesis; is a mitotic cell cycle process
Child terms with annotated genes: mitotic cytokinetic process (5)
Aspect: biological process
Evidence codes: IBA biological aspect of ancestor; IEA electronic annotation; IGI genetic interaction; IMP mutant phenotype; NAS non-traceable author statement

Genes annotated directly (28):
- emr-1 (Emerin homolog 1): involved in, IGI with lem-2 PMID:12684533
- csc-1 (Chromosome segregation and cytokinesis defective protein 1): involved in, IMP PMID:12707312; NAS PMID:12707312
- nmy-2 (Myosin-11): involved in, IMP PMID:8684486
- mbk-2 (Dual specificity tyrosine-phosphorylation-regulated kinase mbk-2): involved in, IMP PMID:12967564
- ptr-2 (SSD domain-containing protein): involved in, IMP PMID:16204193
- csn-3 (COP9 signalosome complex subunit 3): involved in, IMP PMID:12781129
- evl-20 (ADP-ribosylation factor-like protein 2): involved in, IMP PMID:15576487
- act-2 (Actin-2): involved in, IGI with act-1 PMID:16407404; IGI with act-1, act-3 PMID:16407404; IGI with act-3 PMID:16407404; IBA
- nop-1 (Pseudocleavage protein nop-1): involved in, IGI with ect-2 PMID:22918944
- gld-3 (Defective in germ line development protein 3): involved in, IMP PMID:12431376
- cpg-2 (Chondroitin proteoglycan-2): involved in, IMP PMID:11562350
- act-1 (Actin-1): involved in, IGI with act-2 PMID:16407404; IGI with act-2, act-3 PMID:16407404; IBA
- act-3 (Actin-3): involved in, IGI with act-1, act-2 PMID:16407404; IGI with act-2 PMID:16407404; IBA
- cdc-14 (Tyrosine-protein phosphatase cdc-14): involved in, IMP (happens during WBls:0000003) PMID:12213836
- maph-9 (Protein maph-9): involved in, IEA
- rab-11.1 (Ras-related protein rab-11.1): involved in, IMP PMID:18765566
- mlc-4 (Myosin regulatory light chain): involved in, IMP PMID:10427096
- cls-2 (Protein CLASP-2;TOG domain-containing protein): involved in, IMP PMID:17189697
- bir-1 (Chromosomal passenger complex protein bir-1): involved in, NAS PMID:12707312; IBA
- air-2 (Aurora/IPL1-related protein kinase 2): involved in, NAS PMID:12707312
- sep-1 (Separin homolog sep-1): involved in, IMP PMID:20116245; IMP PMID:21878498
- ect-2 (Protein ECT2): involved in, IMP PMID:17848508; IGI with nop-1 PMID:22918944; IBA
- cpg-1 (Chondroitin proteoglycan 1): involved in, IMP PMID:11562350
- lem-2 (LEM protein 2): involved in, IGI with emr-1 PMID:12684533
- mlc-5 (Myosin-2 essential light chain): involved in, IMP PMID:19675126; IEA
- rack-1 (Small ribosomal subunit protein RACK1): involved in, IMP PMID:15166316
- ify-1 (Securin-like protein): involved in, IMP PMID:12498686
- cyk-4 (Rac GTPase-activating protein 1): involved in, IMP PMID:10871280; IMP PMID:17848508; IBA

Genes annotated directly: involved in, IBA (11):
act-4, alx-1, ani-1, ani-2, ani-3, bir-2, efhc-1, jtr-1, let-502, rtkn-1, unc-15

Complexes and other annotated entities (1):
- Chromosomal passenger complex: involved in, NAS PMID:12707312

Further genes annotated to more specific terms (2):
- pes-7 (Calponin-homology (CH) domain-containing protein)
- cyk-3 (Ubiquitin carboxyl-terminal hydrolase cyk-3)
